follicle-stimulating hormone receptor activity
Macaca mulatta, Gene Ontology annotations

Combining with follicle-stimulating hormone to initiate a change in cell activity.

Identifier: GO:0004963
Synonyms: follicle stimulating hormone receptor activity; FSH receptor activity
Parent terms: is a protein-hormone receptor activity
Aspect: molecular function
Evidence codes: IBA biological aspect of ancestor; IEA electronic annotation

Genes annotated directly (2):
- FSHR (follicle stimulating hormone receptor): enables, IEA; IBA
- SLIT3 (slit guidance ligand 3): enables, IEA
